RNA seq data of DEG from smooth muscle cell specific SDF-1 Ko hearts
Homo sapiens, Enrichr library Enrichr Users Contributed Lists 2020

Set type: gene lists contributed by users
Resource: https://maayanlab.cloud/Enrichr

Genes (124):
- SVEP1 (sushi, von Willebrand factor type A, EGF and pentraxin domain containing 1)
- ANKRD2 (ankyrin repeat domain 2)
- PENK (proenkephalin)
- FBLN2 (fibulin 2)
- RASGEF1A (RasGEF domain family member 1A)
- TNIP1 (TNFAIP3 interacting protein 1)
- PLXNB1 (plexin B1)
- ADAMTS8 (ADAM metallopeptidase with thrombospondin type 1 motif 8)
- FBN1 (fibrillin 1)
- CDV3 (CDV3 homolog)
- SYT7 (synaptotagmin 7)
- CILP (cartilage intermediate layer protein)
- CBLN1 (cerebellin 1 precursor)
- MYH7 (myosin heavy chain 7)
- XIRP2 (xin actin binding repeat containing 2)
- BCL2 (BCL2 apoptosis regulator)
- CCDC68 (coiled-coil domain containing 68)
- FSTL3 (follistatin like 3)
- KRT18 (keratin 18)
- CARHSP1 (calcium regulated heat stable protein 1)
- ITGBL1 (integrin subunit beta like 1)
- CLIC5 (CLIC family member 5)
- NLRC3 (NLR family CARD domain containing 3)
- ATP6V0A4 (ATPase H+ transporting V0 subunit a4)
- MLF1 (myeloid leukemia factor 1)
- GSDMA (gasdermin A)
- HAUS8 (HAUS augmin like complex subunit 8)
- COL26A1 (collagen type XXVI alpha 1 chain)
- GSTT2 (glutathione S-transferase theta 2 (gene/pseudogene))
- CXCL14 (C-X-C motif chemokine ligand 14)
- COL1A2 (collagen type I alpha 2 chain)
- IRX1 (iroquois homeobox 1)
- UGP2 (UDP-glucose pyrophosphorylase 2)
- FGF6 (fibroblast growth factor 6)
- OPN4 (opsin 4)
- ESM1 (endothelial cell specific molecule 1)
- ADAMTSL2 (ADAMTS like 2)
- PFKFB1 (6-phosphofructo-2-kinase/fructose-2,6-biphosphatase 1)
- AHNAK2 (AHNAK nucleoprotein 2)
- WNK2 (WNK lysine deficient protein kinase 2)
- SORBS2 (sorbin and SH3 domain containing 2)
- CPNE5 (copine 5)
- ANO10 (anoctamin 10)
- PIRT (phosphoinositide interacting regulator of transient receptor potential channels)
- SLC36A2 (solute carrier family 36 member 2)
- LAMC2 (laminin subunit gamma 2)
- SYNDIG1 (synapse differentiation inducing 1)
- IL15 (interleukin 15)
- ACAA2 (acetyl-CoA acyltransferase 2)
- ACE (angiotensin I converting enzyme)
- ATG4C (autophagy related 4C cysteine peptidase)
- PRNP (prion protein (Kanno blood group))
- EMP1 (epithelial membrane protein 1)
- RCAN1 (regulator of calcineurin 1)
- RAMP1 (receptor activity modifying protein 1)
- MOV10L1 (Mov10 like RNA helicase 1)
- CORIN (corin, serine peptidase)
- HSBP1L1 (heat shock factor binding protein 1 like 1)
- TCEAL7 (transcription elongation factor A like 7)
- GPR22 (G protein-coupled receptor 22)
- SMIM5 (small integral membrane protein 5)
- VCP (valosin containing protein)
- PDLIM4 (PDZ and LIM domain 4)
- KLHL28 (kelch like family member 28)
- COL4A4 (collagen type IV alpha 4 chain)
- DCT (dopachrome tautomerase)
- SYDE2 (synapse defective Rho GTPase homolog 2)
- AQP8 (aquaporin 8)
- ACTA1 (actin alpha 1, skeletal muscle)
- GNAO1 (G protein subunit alpha o1)
- ALDOB (aldolase, fructose-bisphosphate B)
- CDH4 (cadherin 4)
- CLEC3B (C-type lectin domain family 3 member B)
- ANKRD45 (ankyrin repeat domain 45)
- CNKSR1 (connector enhancer of kinase suppressor of Ras 1)
- GAS2L3 (growth arrest specific 2 like 3)
- DIO2 (iodothyronine deiodinase 2)
- KIF26B (kinesin family member 26B)
- RRP12 (ribosomal RNA processing 12 homolog)
- SV2A (synaptic vesicle glycoprotein 2A)
- TNFRSF12A (TNF receptor superfamily member 12A)
- NRGN (neurogranin)
- CACNG6 (calcium voltage-gated channel auxiliary subunit gamma 6)
- RBFOX1 (RNA binding fox-1 homolog 1)
- CENPF (centromere protein F)
- CPXM2 (carboxypeptidase X, M14 family member 2)
- EMILIN2 (elastin microfibril interfacer 2)
- LMAN1L (lectin, mannose binding 1 like)
- LMNTD1 (lamin tail domain containing 1)
- GDF15 (growth differentiation factor 15)
- INHBA (inhibin subunit beta A)
- BGN (biglycan)
- CASQ1 (calsequestrin 1)
- ADRA1B (adrenoceptor alpha 1B)
- ITGA2B (integrin subunit alpha 2b)
- IMPA2 (inositol monophosphatase 2)
- SFRP2 (secreted frizzled related protein 2)
- COL5A2 (collagen type V alpha 2 chain)
- TPRN (taperin)
- VGLL2 (vestigial like family member 2)
- SLC41A1 (solute carrier family 41 member 1)
- THBS4 (thrombospondin 4)
- UCK2 (uridine-cytidine kinase 2)
- FOXO6 (forkhead box O6)
- PDE8A (phosphodiesterase 8A)
- COL8A1 (collagen type VIII alpha 1 chain)
- COL4A1 (collagen type IV alpha 1 chain)
- NPY (neuropeptide Y)
- PTPRN (protein tyrosine phosphatase receptor type N)
- CRLF1 (cytokine receptor like factor 1)
- POSTN (periostin)
- PPP1R1B (protein phosphatase 1 regulatory inhibitor subunit 1B)
- EDN3 (endothelin 3)
- GSTT2B (glutathione S-transferase theta 2B)
- SCML4 (Scm polycomb group protein like 4)
- MYOT (myotilin)
- VCAN (versican)
- PCBD1 (pterin-4 alpha-carbinolamine dehydratase 1)
- CD300LB (CD300 molecule like family member b)
- MYBPC2 (myosin binding protein C2)
- NOS1 (nitric oxide synthase 1)
- CES5A (carboxylesterase 5A)
- ANXA1 (annexin A1)
- ETV4 (ETS variant transcription factor 4)
